neutral amino acid transport
Mus musculus, miEAA, miRPathDB GO Biological process mature

microRNAs (5):
mmu-miR-3097-5p, mmu-miR-1b-3p, mmu-miR-471-3p, mmu-miR-1983, mmu-miR-412-3p
